# NEUROD2

Organism: Mus musculus
Source: Enrichr library JASPAR PWM Mouse 2025
Set type: genes with a predicted binding motif of a transcription factor near the promoter
Resource: https://jaspar.elixir.no/

Genes (2499):
Hhip, Apbb1, Arhgap40, Sytl4, Acsl4, C1qtnf1, Sco2, ZNF845, Lrrc55, Gjc2, Cfap99, ZNF747, Cul5, Tubg2, ZNF292, Aak1, Or4b1, Jmjd8, Nol4l, Acadl, Pink1, Polr1b, Slc7a1, ZNF483, Mia3,
ZNF804B, Ciroz, Dcaf5, Klhl10, Def6, Tbce, Galnt18, Ldlrad3, Ruvbl2, Polr1a, Or4c15, Triap1, Parp8, Abhd16b, Tyw5, Bean1, Thsd7a, SPIN2B, Teddm1a, Pdgfb, Rtl8c, Pitpnm1, Ndufb9, Lrp12, Cabp1,
Tardbp, Ids, Ak1, Calhm1, Fry, Gprc5c, S1pr3, Slit3, Fgg, Soat1, Rhot2, Kcnc2, Adamts2, Gzmb, Sptb, Spock2, Mrpl17, Dipk1b, Vipr2, Atg3, Stk39, Or5d14, KRTAP4-3, Kcnh8, Tusc1,
Lrrfip1, Kiss1, Ralgps1, Ca5a, Nccrp1, Alk, Ncbp2as2, Eml3, Sema7a, Parp10, Ankk1, Coro1c, Ccr7, Trim33, Il17f, Tmem256, Tnip2, SERPINA3, Fgfr3, Adcy8, Srsf4, Slc25a15, Golim4, Rabl3, Pabir2,
Cmpk1, OR56B4, Hjv, Ppfia4, Lhx4, Vash2, Chst2, Chic2, Crybb2, Pcbp4, Ipo8, DYNLT2, Atp5po, Kcnk16, CLDN34, Mnx1, Smim13, Artn, Orai2, Enah, Retnlb, Xirp1, Cp, Necab3, Atg4a,
Slc34a3, Tgm5, Rgs9bp, Sned1, ZNF892, Fam43b, Hr, Fbxo32, Ppy, B3gnt5, Trim23, Rheb, Tpm2, Carhsp1, Tctn3, Sh2d3c, Cacna1e, Rd3, Slc46a1, Ncoa3, Aipl1, Cfap20dc, Smu1, Polr1f, Acvr1,
Celsr1, Pes1, Cpxm2, Gpr31, Pcdhb16, Timp4, Abcc6, Arl4d, Mpp2, DHRS4L2, Jazf1, Samd5, Sox10, Rbm5, Amigo1, CORO7-PAM16, Spata31h1, Hcrtr1, Atm, Clps, Fbf1, A2m, Stxbp6, Rdh16, Mettl3,
Dpp3, Pdcd4, Gcnt1, Fbp1, Fam135b, Rrm2, Ect2, Itgb7, Kcnip1, Tbx4, Tbcc, Mov10, Gpr137, Vit, Zar1, Nav1, Lyg2, Wasl, Wdr76, Rac2, Tlx2, Cnot12, Nfkb1, Tubb2a, Hnf1a,
Adam2, Polk, Krt80, Ptprs, Arl8a, Kcnj11, Tmem200b, Man1c1, Klf14, Angptl2, Ret, OR4A16, Gpr137c, Krtap16-1, Tm6sf2, Ovol3, Nat14, Gng13, Cyb5r2, Srgn, Slc22a13, HLA-DMB, Klhl21, Git2, Pitrm1,
Mlxipl, Fbxo45, Ctif, Mrpl30, H2aj, Mavs, Snx14, Hip1r, Agbl1, Sf3a2, OR4C45, Kctd11, Kctd21, Ndufb10, Smim26, Bcl9l, Paqr6, Npas3, Cplx3, Prob1, Arv1, Sycp2, Pitpnb, Dpep2, Dclk2,
Srfbp1, Rbm20, Clca2, Dlgap4, Dnajb5, Phldb1, Senp2, Usp11, Ltbr, C2cd4d, Ciapin1, Atrip, S1pr4, Tcfl5, Ptpn7, Fbxl2, Cemip2, Cep131, Ntsr1, Atp1a4, Cdc42bpa, Creld2, Cnn3, Tmem18, Rhbg,
Sct, Gls2, Ramp1, Hgh1, Zhx3, Hrct1, Clcn3, Stk32a, Exosc3, Ptprcap, Actr3, Ank2, Alyref, Tril, Erh, Ucn, Gatd1, Glod4, Dolk, Top3b, Zcchc12, Ptpn12, Ffar2, Usp14, Gyg1,
Amhr2, Crtam, OR2AP1, Crbn, Setd7, Plppr3, SSX4B, Pabpc6, Map4k5, Commd4, Nudt18, Sowahb, Mkrn3, H2bc4, Armc8, Magi3, Adamts13, Cav3, Heatr5a, Lrrc59, Tox3, Olig1, Taar1, CYP2F1, Taf7l,
Exoc6b, Slc5a11, OR8K5, Adrm1, Dis3l2, Svs3a, Kat6a, Pllp, Slc6a17, Umodl1, Elovl1, OR7E24, Idua, Tafa4, KRTAP4-5, Frmpd1, Amn, Cacna2d4, Ubl5, Bpnt1, Slc68a1, Lrrc25, Ormdl1, Nsmaf, Stk4,
Ndufb11, Cdh4, Rnf26, Arrdc5, Nap1l5, Duox1, Stk35, Fam151a, Slc45a1, Pzp2, Sgpp1, Sec31b, Nrg3, Fkbp1b, Slc22a12, Pabpn1, Wt1, H1f10, Klc3, Rnf133, Ccl28, Fbxo33, Ccdc85c, Nipal1, Slc25a28,
Pi4k2b, Gm527, Klk1, Sh2b2, Mcm4, Vta1, Ldha, Asb18, Dsg1a, Slc22a2, Dgki, Ffar1, Cd27, Npat, KRT6C, Tmeff2, Chga, Pth1r, Bcl2l12, Minar2, Rsu1, Pik3cb, Atp1a2, Ghrl, Slc61a1,
Prps2, Idh2, Lyzl6, Kansl1, Igfbp5, Kif3b, Abcb10, Bbs4, Nlrp3, Arhgef39, Sub1, Rab14, Mmel1, Mfap1a, Khdrbs1, Lrrc8e, Klk14, Pigq, Trib1, Lnpk, Txnrd1, Skor2, Des, Spink2, Ptpmt1,
Anapc10, Skil, Cercam, Rnf228, Kcnip2, Dner, Kpnb1, OR2AK2, Scimp, Tbc1d30, Pabpn1l, Unc93a, Gucy2d, Xrra1, Nwd1, Calhm2, Tram2, FKBP1C, Srms, Rhof, Sapcd2, Uchl3, Septin3, Tmem184a, Ear3,
Crtac1, Tuba8, RHCE, Ncald, Mki67, Fam193a, Rps21, KRTAP13-3, Tapbp, Kdm7a, Cabp4, ARPIN-AP3S2, Zbtb2, H3c13, Panx1, Gbp6, Pgam2, Nsd1, Soat2, Klhdc9, Dpcd, Scn11a, Vwa1, Or6b3, Rras2,
Ccdc126, Duox2, ISOC2, Tmem121b, Cib3, Ccdc78, Cbfa2t3, Sapcd1, Tmem79, Ecel1, OR14C36, Abhd6, Nacad, Acad10, Ctps1, Armh2, Nr2e1, Spcs3, Gpr152, Rapgef3, Mdfi, Uros, SERPINA1, Slc39a11, Garin2,
Yaf2, Tmem35b, Otud7a, Etfdh, Pcmtd1, Gnmt, Gnat3, Arhgef37, Zfpm2, Ptcra, Tph2, Tmem143, Rxfp4, Nxph3, Cnnm2, Psapl1, ZNF358, Ypel2, Stk24, Eif1ax, Trim39, Mgat5b, Purg, Zdhhc22, Dkk1,
Aldh2, Pitx3, CCL23, Or10g3, Slf2, Ost4, Il3, Drd2, Ndel1, Tmtc1, Lgals3, Hs3st3b1, Lcn12, Pfn1, Nfasc, Syt7, Ssh1, Cdc5l, Pcca, Cmc4, Cnnm3, Asic2, Ccl2, Gatc, Tnfrsf9,
Map2k1, Cnot4, Pcdha4, Pou3f1, Atpaf1, Psmb11, Hus1b, Stat5a, Ltb4r2, Sulf2, Slc6a1, Atp13a3, Mvb12b, Map3k1, Igdcc3, Fyco1, Slamf8, Colec11, Zbtb17, Irx6, Rfesd, Tomm20, Micu2, Pgpep1l, Gbp2,
Gsg1l2, Bhlhe40, S100a2, Antxrl, Gpr35, Evi5, Kdm2b, Tmem179b, Calml3, Dhrs7, Usp18, Agrp, Thap2, Sbf2, Rasal2, Pxk, Pou2f2, Mboat1, Tonsl, Med22, Hbq1a, Pdia2, Ttc7b, Plxdc1, Stxbp5,
Rasal3, Eif4a3, Nol9, Sox18, Mapre2, Ptk2, Zc3h12d, Prdm4, Tomm34, Abr, Top2a, Matn1, Entpd1, Cox5b, Sstr5, Cep85l, Slc9a7, Dcbld1, Atp5mc2, Mrpl40, Usp9x, Atp2a1, OR10AG1, Defa6, Steap4,
NPY4R2, Mpnd, Mrps18a, Ascc2, Oas1b, Tldc2, Cxcl10, TAAR8, Or5b3, Unc13c, Eif3d, Aldh1a1, Tet3, Brf2, Itga5, Cnfn, Ankrd2, Ankrd23, Polr1d, Kcnj14, Adra2a, Mrpl41, Fermt1, Kiss1r, Klrb1,
Or5an1, Nudt19, Cxcr1, Pcdhb5, Dot1l, Or56b1, Zfp692, Nova2, Gbx2, TCL1B, Chodl, Shoc1, Riok3, Ccdc66, Noc4l, Zfp64, Gsg1l, Plscr1, Gsdma, LOC107987479, Zfp775, Hgd, Obsl1, Ddx18, Fbxw7,
Rnf14, Birc5, Pla2g3, Htra3, Cwc22, Zmat4, FCGR2C, Samd4b, DYNLT1, Mapk4, Prkca, Pdk3, Cdhr1, Chmp6, Adgrf3, Gadd45g, Fam241b, Kif1b, Slc27a3, Klhdc8b, Dgka, Mtss1, Fnta, Pcdh12, Klk6,
Mettl1, Dmap1, Apol7a, Ppp1r3e, Cd55, Grik5, Sumo2, Bloc1s2, Col9a2, OR5P2, Dbndd1, H2ab2, Tspan9, Ostm1, Rnf39, Arid3c, Musk, Uchl1, Rgma, SPATA31F1, Timp2, Mgrn1, Xxylt1, Dmrtb1, Srr,
Or6c6, Rab22a, Adora2a, Ubtd1, Mtmr6, Ehd2, Sack1g, Tnfrsf11b, Cd70, Hcar1, Sult2a1, LY6S, Stkld1, Rflnb, Dok5, Nhlrc1, Porcn, Fam89b, Ago4, Otos, Eomes, Prcd, Acot1, Lefty1, E2f1,
Neurl2, Galk1, Ggt5, Tmem214, Ybx1, Tubb4a, Hdac11, Fuom, Prag1, Pycard, Ptprm, Dnaaf3, Lingo2, OR8G5, Plat, HCAR3, Nap1l2, Zbtb22, Efcab8, Snca, Grid2ip, Bclaf3, Slc16a5, Plp2, Cnksr2,
Nln, PRAMEF7, Or2b11, Lzts1, Slco4a1, Gfra4, Fam184b, Sap30, Wfikkn1, SRRM5, Il15, Gpr20, Rora, Ctso, Cdca8, Fa2h, Plekhh2, Rusf1, Fmnl3, Dlc1, Elof1, Fam167a, Sox6, Lmbrd2, Rassf3,
Dlgap3, Mon2, Cpt1a, Epor, Dll3, Eef1akmt3, Asdurf, Ankrd12, Champ1, Gpr108, Lmna, Apbb2, Kcng4, CCL21, Ergic2, Septin11, Bcl2l11, CYP21A2, Vps51, Npas4, Kcnn1, Kdm3a, Zfc3h1, Ndufaf8, Kdm8,
Praf2, Nhsl1, Rufy1, Clec11a, Ermard, Phospho1, Dytn, Lcn10, Fut1, Htr1b, Ntsr2, Stum, ZNF780A, Cfap70, Rarb, Dvl2, Mmp13, Il22, Usb1, Nanos2, Rhbdf1, Mpv17, Tinf2, Idi2, Fbn2,
Bccip, Slc46a3, Smim19, Cdv3, Fam149a, Srarp, Gpr26, Fbxo28, Prl, Lin28a, Lrig1, Arap2, Kcna6, Ptprk, Pm20d2, CYP2J2, Ctbp1, Dusp12, Lmx1b, Spock1, Adamts4, Epb41l4b, Ptpn5, Hnrnpl, Slamf9,
Tmem216, Rag1, Cnksr3, Zfp451, Rnaseh1, Med26, Ak8, Clcn1, Kalrn, Rimbp2, Klf9, Twsg1, Klc1, Gal3st3, Atp4a, Cmss1, Zfyve28, Grik3, L3mbtl1, Lbx1, Col19a1, Lfng, Or8k3, Elac1, Timcc,
Mark2, Mxd3, Wdr47, Atp5if1, Ptgfrn, Unc13d, Grik4, Fbxl22, Asb10, Hs3st3a1, Tnfaip2, Pfn2, Vill, Insyn2a, Dstyk, Capn15, ZNF724, Glra1, ERVFRD-1, Ctrb1, Vwc2, Ly6g5b, Ajuba, Brip1, Kcnma1,
Clstn3, Smim44, Iqck, Dynll1, Sstr3, Enpep, Ankib1, Morc1, Kcnk6, Pcsk2, Agap1, Abl2, Or2ag2, Ppp1r14d, Itprid1, Wnt6, Myoz1, F2rl3, Cenpb, Hid1, Rad51c, Pccb, Dclre1c, Cpne2, Mmp21,
Antkmt, F13a1, Sanbr, Bhmt, Srpk2, Sdc1, BUB1B-PAK6, CT45A10, Gabrg3, Clk3, Kcnj8, Vgll2, Evi2a, Abce1, Zfhx2, Map6d1, Foxb1, Itga1, Mocos, KRTAP4-12, Esco1, Spop, Zfp36, Herc6, Denr,
Zfp3, Zscan21, Garem1, Mims2, Gjd2, Rspo2, Slc25a13, Gpr151, Mex3b, Cnot10, Nexmif, Eloc, Rabac1, Fat1, Fem1c, OR7G2, Nfe2l3, Bglap, Ankrd61, Mfap4, Abhd14a, Kcne3, Cc2d1b, Nrbf2, Tcf7l2,
Tor1aip1, Phc2, Magea10, Obp2b, Mbd6, Gtpbp3, Tmed8, Tmem106c, Gspt1, Lmo1, Adcy7, Fmn2, C1galt1, Adamts12, Smad7, Egfl7, Abcc1, Pbld1, Rwdd4a, OR7A17, Fastkd1, Spam1, Tex261, Tpd52l2, Stox1,
Mospd1, Pou3f3, Mt4, Eif4g2, Lrrc14b, Pagr1a, Tgif1, KRTAP10-11, Bend3, Mt3, A3galt2, Gstm1, Sox3, H2ac4, C1ra, Nip7, Spns1, Kcnh1, Nck1, Kif20b, ZNF623, TCP10L, Serpinb9, Dgcr8, Ccdc194,
Vps37d, Entr1, Ahcyl2, Trim7, Ehhadh, Zdhhc1, Nalcn, Ddr1, Gria1, Cst8, LILRB5, Zfp335, Calr, Sycp3, Exosc5, Serinc5, Cdh17, Serpina9, Gpc1, Igfbp7, Tmed3, Or2y1, Myadml2, Baiap2l2, Atp5mc3,
Dock11, Trim5, Tcof1, Tubb6, Sprr3, Sync, Smarce1, Rom1, Slc48a1, Iqsec2, Fam78b, Ydjc, Ackr2, Dapp1, Ap1m2, Smad3, Shbg, Erlin2, Pacsin3, Trim8, Pkn2, Mtnap1, Stmn4, Tgm2, A4galt,
Flt3, Usp28, Tle7, Cited2, Prss2, Edaradd, Wfdc8, Dab2ip, Gatm, Ctse, Spata46, Mro, Jam2, Prom2, Rab33b, Efna4, ZNF34, Gnb3, Lgi4, Heca, Rap1gap, Uso1, Ccdc149, Sp3, Whrn,
Ddhd1, Ccdc90b, Surf4, Dtd1, Ccdc69, Slco5a1, Sparcl1, Lingo3, Inha, Ctu2, Gpr155, Prkdc, Kctd8, Hrh2, Dhx15, Kcnk4, Nxnl2, Slc25a18, Bcl11b, CHRFAM7A, Scand1, CYP4F2, ZNF570, Hsd17b14, Trhr, Lyve1,
Map3k12, Cog8, Kif2b, Cep152, Afg1l, Slc16a7, Mrm1, SERPINB1, Slc25a42, VN1R5, Slc60a1, Lenep, Atat1, Gja4, Bub1b, Esyt3, Nr1i2, Abhd2, Fstl4, Tsc22d2, OR14A2, Fezf1, Ttl, Spata18, Arhgef7,
OR7G1, Nudt16, Tfpi, Clspn, Glt6d1, Rnf217, Mmp11, Krt32, Cdk13, Tmem52, Rgs7bp, Mprip, Reps1, Slc26a1, Tektl1, Wdfy4, Scyl3, Rps6ka4, Rrp1b, Bmp7, Myh3, Sprtn, Proc, Tmem250, Clrn1,
Hapln3, Otud3, Pycr1, Tac1, Col15a1, Ttc13, Togaram2, Siglec15, Cmtm7, Gpr6, Chrm3, Arfgef3, Pdxk, Hrh3, Slfn5, Ccdc201, Topaz1, Cd200r1, Fgf1, Sft2d3, Naa40, REG1A, Cxxc1, Cuedc1, Optc,
Klhl1, Gpr135, AKR7L, Rnf185, St6gal1, Deaf1, Hook2, Slc12a8, Ptges3l, Sh3d19, Tmem80, Galp, Aldh3b2, Pdk2, Fscb, Diras1, Aff2, Krtap29-1, Aqp11, Ttc22, Arrb2, KRTAP5-11, Cdcp2, Tmtc4, Shd,
Spo11, Cdc34, Ctsa, Zbtb18, Nvl, Ildr1, Actg2, Zswim3, Osr2, Egf, Sbspon, Card19, Taf9, Ints15, Sap18, Sc5d, FAM236B, Sertad4, Ffar3, Man2b2, Sh2d6, Doc2a, Clec10a, Spred1, Gtsf1l,
Slc23a1, Chrna9, Afdn, Tex35, Uhrf1, Scn7a, Cygb, Haspin, Cdpf1, Gpr162, Rep15, Tef, Nppc, Pcdh10, Dmtf1, Emx2, Xrn2, Rsad2, C2cd4c, Klhl13, Dnajb2, Il17re, Rnf112, Txndc9, Clip1,
Caap1, Krt79, Slc19a1, Dnmt3b, Esam, Pkd1, Gapdh, Irs4, Socs1, Slc35f1, Dnajb1, Gpr173, Pard6b, Fn1, Lingo4, Nexn, Cdk10, E4f1, KIAA2012, Ksr2, Trpt1, Dach1, Prpsap1, ALPP, Prodh2,
Kcnq4, Clec2d, Cbr1, Prr33, Raph1, Potefam1, Grhl1, Tmem204, Synm, Sectm1b, Krit1, Parp14, Selenoo, Hpd, Slc4a3, Map3k4, Grep1, Gusb, Krtap1-4, Crtap, Or56a3, Prkd2, Celsr2, Rabep1, Pls3,
Ptprt, Ust, Fbxo40, Polr2k, Adam18, Noto, C4a, Kcnmb1, Ifi211, Agmat, Slpi, Ttpal, DEFB116, Nps, Mplkip, Fhip1a, Or10q1, Ndufs5, Ngfr, Cers6, Flrt1, Mrps34, Tnni3, Clpp, Tmx1,
Ncapg, Fdx1, Hsd3b1, Klk4, Smg9, Cby3, Tm4sf5, Ccdc185, Cavin1, Hic1, Map7d1, Slc35a5, Tcf24, Fam177a, Lrrc17, Sh3bgrl, Cd209b, Csta1, Gpr37l1, Crh, Snx33, Kctd17, Dsc3, Laptm4b, Rhbdf2,
Lpin3, Slc15a1, Ripk2, Pdgfa, Amh, Sntb1, Irs1, Dmwd, Sh3bp5, OR2T5, Gdnf, Krtap24-1, Plxnb2, MSANTD3-TMEFF1, Fgfbp3, Sgtb, Ptafr, CTAG1B, Pacs1, Ankrd44, Zfand3, Sod3, Tmem132a, Stab1, Dpysl2,
Rdh5, Nbeal1, Armc3, Tspan32, Ddx51, Rbm8a, Mafb, Adcy9, Aida, Pex14, Tmt1a, Kremen2, Cnot2, Ascl2, Lrrc8c, Nagk, Synrg, Cpsf2, Or10ad1, Wbp4, Pvalb, Fblim1, DEFB136, Ism1, Fam3d,
Cxxc5, Pcnx4, Slc16a10, Mcat, Neurod4, Pals2, Mtcl1, Tsc22d4, Matk, Cep78, Krtap5-2, Tmem158, Erich4, Inka1, Brwd1, Pla2g2d, Trim50, Tram1, Lonrf2, Dusp15, Sirt1, Rgmb, Zdhhc16, Srrm2, Psors1c2,
Slc9a8, Daam1, Gsdmc, Akap8, Cldn23, Ift70b, Card9, Gpr17, Ccno, Parp12, Get3, Rev1, SLCO1A2, Ackr1, Ccdc137, Ccni, Ints8, Oxtr, Cers1, Erbb4, Tas1r3, Morn1, Rrad, Slc25a21, Wwtr1,
Cyth4, Fundc2, Magi2, Micall2, Treml1, Rab8a, Nxf2, Aagab, Abcb9, CEACAM21, Garin3, Man2a1, Kidins220, Ccrl2, Lancl1, Gsap, Tmem132c, Trim42, Slc38a1, Hamp, Cacnb1, Cacna1g, CLEC4C, Dnaja4, Dnajc7,
Slc35e4, Aatk, MS4A6A, Cimap1d, Hnrnpu, Kcnk15, Txndc16, Sgca, CYP4F12, Mrgpre, Fam98a, Nup188, Arf3, Ppp3cc, Tfap4, Nprl2, Zfp575, Tmem65, Lynx1, Eng, Abhd3, Plcb3, Atmin, Troap, Rnf7,
Ccdc187, Fzd5, Ppcs, Bnip2, Krt33a, Tgfbr2, Plpp7, Mtarc1, P3h4, Kcnf1, Exosc1, Sbk1, Gli2, Homer2, TAS2R10, Mcfd2, Cela3a, Krt72, Mycn, Poll, Usp48, Ppargc1b, Clcnka, Aldh4a1, Moxd1,
Pnma2, Nlrx1, Scx, Mcf2, Stat3, Slc6a20b, Fgf16, Adamtsl2, Optn, Tstd1, Rnase10, Cebpd, OR5H15, Slc7a14, Osbpl10, Pnkd, Sarm1, Arhgap9, Cldn20, Ppp3ca, Fbxl15, Fbxw4, Irgc, Cracr2a, Hpdl,
Mapk11, Aig1, Sez6l, Ikzf3, Tceanc2, Srd5a2, G3bp1, MIURF, Gnpda1, Safb, Rcor3, Nxph4, Bsnd, Casp9, Plxnd1, Nat8, Cplx1, Cadps2, Irf2bp2, Pip4k2a, Nsg2, Cks1b, Tmem38a, Pygm, Pnlip, Tmod2,
Dusp9, Spmip11, Endog, Nrip2, Gpr62, Slain1, Unc5a, Ubac1, Mast3, Pus3, Cdk8, Pxdn, Mmp28, Atp1a3, Ttll7, OR8S1, Dcdc2c, Dnajc4, Ang, Plppr2, Pde7a, Cbx7, Htr6, Fam163b, Bhlha15,
Mnd1, Atp2b4, Pbx3, Fzd9, Otop3, Nup50, Ripor3, Acap2, Bloc1s3, Smg5, Fpr2, Ppp1r9b, Ddx27, Or4e1, Akap5, Tas1r1, Smarcd1, Myo1b, Hoxb1, Mrm3, Padi2, Sppl2a, Il11ra1, Tgfb1, Insr,
Cyp51, Cdh11, Cecr2, Ttc36, Nudt15, Csgalnact1, Trp73, Klhl36, Metap1, Esyt1, Cdk2ap1, Dipk2b, Cacna2d1, Tpmt, Pnma8b, Plxnb3, Iqgap2, Rcc1, Th, LOC102724023, Cd59a, Slc10a6, Pdzrn3, OR4C6, Ier5l,
Arid5b, Rec114, Dmxl2, Degs1, Scaf1, Erlin1, Slc52a3, Naca, Sh3tc1, Acsbg2, Cdk2ap2, Dpep3, Mipep, Nob1, Pmpca, Egfl8, Kif1a, Csrp1, Lztr1, Prkcsh, Ube2g1, Oxct2a, Plcxd1, Ehd1, Hmgcl,
Cnih4, Psme4, Tcf20, Lmbr1l, Zcchc24, Nanos1, Dbh, Arfgef1, Pdlim3, Arpc5l, Plce1, Angpt4, Cdt1, Slc25a37, Adora2b, Herpud2, Pou3f2, Slc5a10, Tdrkh, Gpr176, Sdr39u1, Pcdh9, Srrm3, Lrfn3, P2ry4,
Spns2, Sytl1, Hrnr, Glyr1, Ccl19, Sult4a1, Zfp319, Rnf166, Smn1, Pomc, Sidt2, Tsc1, Pabpc1l, Rspo3, Tpgs1, Rnf222, Pcsk4, Rnf224, Susd2, Rcl1, Tnfrsf1a, RSPH3, Scrib, Alg11, Arhgap44,
Stx11, Six5, Thap1, Ccdc71l, Ppfia2, Or5al1, Pipox, Kdm6b, Serpinb6a, Saxo1, Marchf4, Ano5, ARMCX5-GPRASP2, Tmem119, Havcr1, Cyp2r1, Ifit3, Dcaf10, Ncbp1, Dhdds, Sgms2, Opn1sw, HLA-DOA, Nrcam, Myo1e,
Prickle2, Ubn1, Prkag3, Sgk3, Nxn, Brcc3, Dmpk, Eid1, Cldn9, Mfsd12, Spdef, Rab27a, RBMY1D, Gstp1, Ivd, Rasgef1a, Kank4, Cpa1, Kpna2, Peg3, Rcsd1, Styk1, Rab17, Scfd2, Ankrd6,
Hs3st1, Atp1b1, Pdhx, Rnaseh2a, Krt35, Fndc8, Stat2, Ccn5, Ehmt1, Eny2, Myl10, Elob, Med12, Rhou, Slc44a5, Siral2, Cuzd1, Unc5d, Vps36, C1qtnf5, Dchs2, Eme2, Jakmip2, Syngap1, Sncg,
Nid2, Vcf2, Zbtb7c, Gjd3, Kics2, Golga1, ZNF469, Prlh, Msl1, Hpcal1, CDK11A, Exoc8, Ptpra, Nudcd1, Gpr88, Ccl27a, Cd24a, S100a9, Il13, Btrc, LOC102724652, Pkd1l3, Ncbp2, Ankrd13d, Mall,
Zfp37, H2al3, Lrrc14, Glyctk, Acsl1, Pde6b, Ccdc30, Chchd4, Wipf3, Prdx5, Chct1, Slc35g1, Mzb1, Areg, Tmem38b, Puf60, Cpt1b, Vpreb1a, Sirpb1a, Smurf1, Metap2, Tigd3, Ufl1, Eno1, Xpo4,
Capn8, Eif4ebp1, Cnbd2, Plxnc1, TAS2R14, Ube2z, Sox12, Tmem25, Ufm1, Zfpm1, Ltbp3, Vstm5, Obscn, Reln, Plbd2, Yrdc, Cfb, Dleu7, OR10H2, Myb, CALML5, Cxcl3, Bcl2a1a, Bicc1, Wdfy3,
Clpsl2, Vsig10l, Phf12, Or10a3, Igf2bp3, Numbl, Il1rl1, Smim32, Exoc4, Ccdc116, Hmgb3, Garin4, Il9, Smim5, Rbbp7, Drg2, Zxdc, Akr1b10, Slc35e3, Spint4, Nnt, Usp46, Smim29, Fut4, Smarcd3,
Gkn1, Npm3, Msantd5, Lrrc56, Hacl2, Ccer2, Mogat1, Cbln4, Got2, Maneal, Syt1, Chrna4, Rabl2, Usp35, Gfap, Ldhd, Wfs1, Brd1, Brsk2, Trim41, Lhcgr, Tubgcp5, Ak3, Nptx1, Lgalsl,
Asb9, Cd180, Stmn1, Ms4a18, Ugt1a7c, Or8a1, Frmd4a, Triml1, Cirbp, Tmcc1, Sfrp5, Agrn, Tex50, Txn2, Stk40, Ccl8, Nlrp4e, CFC1B, Egln3, Lrig2, Sh3rf3, Sptlc2, Fbxo11, Npm2, Htra4,
Izumo4, Tirap, Metrnl, Ctxnd1, Ncoa1, Zbtb25, Wapl, PPP1R2B, ZNF233, Ferry3, Rab35, St6galnac3, Tex13d, Oas2, Cd300lf, Dagla, Phf11, Plekhn1, Hmx3, Caskin2, Rnase13, Jkamp, Trim60, Arhgef28, H4C15,
Azin1, Gcnt4, Dcaf8, Prrc2a, Eif4e3, Edil3, Metrn, Bag2, Cgref1, Dnajc1, Sdc4, Hes6, Klhdc7a, Pgls, Eml5, Hspb7, Usp1, Scrn1, Kpna7, Trem1, Ceacam16, Acsf3, Or51e1, Lypd8, Spata17,
Plod1, Mri1, Oxld1, Zfp385a, Nphp4, Prph2, Ifnl2, Cacng7, Hunk, Tdrd6, Tinagl1, Fam111a, Atxn1, Fam217b, Ube2ql1, Map3k10, Osbpl7, Abcb6, Ppp1r3f, Creb3l1, Agtr1a, Dnajb11, Adat3, Slc1a2, Fbxl18,
Tmem116, Atp2a2, Krtap4-1, Map3k5, Rpl7a, Prickle1, Atxn7l1, Nlrp9b, Rimkla, Agxt, Dpt, Cracr2b, Cd9, Tbl3, Galntl6, Pde4b, Tmem9, CES2, Eif4e1b, Ssc5d, Rhod, Jph1, Mrpl14, Farsa, Tekt5,
Smndc1, Ascl1, Rpl35, Scd1, Leprot, Nr1d1, Zfp260, Pgghg, Stxbp1, Tph1, Il17rb, Gnpnat1, Csf2rb, Prss22, Krt76, Synj1, Nol6, Top6bl, Spg11, Ppp1r3d, Lvrn, Inpp5j, Ramp2, Sohlh1, TNFRSF10D,
Mst1r, Lsmem2, H1f4, Tmem74b, Iqcb1, Mto1, Serpina1f, SUPT20HL2, Nfkbia, Lmbrd1, Iba57, Zbtb12, Zbtb8a, Ubqlnl, Upp2, OR5L1, Avpi1, Ptch1, Prmt6, Tmie, Atic, Pglyrp4, Nelfb, Plekho2, Mecp2,
Fgf22, Map3k9, B3galt4, Rpl10a, Slc7a8, Epn3, Lime1, Nrk, Ctsb, Nphs1, Neto1, Sh3glb1, Pde11a, Rbm15, H2bc14, Pabpc1l2b, Taf3, Snd1, Pkia, Lrp2, Telo2, Pam16, REG1B, Actc1, Eif3b,
OPN1MW3, Pthlh, Plxna3, Ap3m1, Desi2, Baalc, Afg2b, Mei1, Slc35d3, Adam20, Lgi2, Id2, Oprm1, ZNF429, Als2cl, Irf2bp1, Srek1ip1, Mapk6, Dcaf12l2, Arpc1b, Terf1, Spsb4, Ndufs2, Wdr20, Ski,
Mmachc, Sack1f, Slc27a4, Arc, Myc, Tnip1, Copz2, Efna1, Tbc1d8, Raet1e, Pikfyve, Kpna3, Trappc6a, SLFN12L, Cox6a2, H2bc15, Odad2, Coq9, Slc25a41, Map2k5, Shtn1, Reep5, Csrnp2, CYP2A7, Mrc2, Fam228a,
Msln, H2bc13, Nt5c2, Iars1, Chac1, Hccs, Slc25a23, Ethe1, Adh7, Vwc2l, Kcna5, Cyp24a1, Nfu1, Slc39a13, Klrc1, Atp1b2, Hmx2, Abi1, Fryl, Kat2a, Itih6, Pdpk1, Xkr4, P2rx6, Prmt2,
Usp29, Cables2, BTN3A1, Nhlrc4, Tnfsf13, Or4d1, Srebf1, Sult6b1, Tstd2, Lrrc52, Catspere1, Arhgef40, Ube2s, Sardh, SLC60A2, Sack1a, CYP3A5, Chia1, Ttc12, Tex14, Slc24a4, OR4X2, Ctcfl, UTP14C, Med12l,
Nipal2, Cabp2, Ttf1, Tatdn1, Galnt1, Vps13d, Npy5r, Atg4b, Appbp2, Nav3, Slc44a1, Prlhr, Gne, Ackr4, Pcp4, Enho, Rcan2, Enthd1, Creb3l3, Fabp5, Lrrc7, Spaca4, Mindy3, Pou2f3, Cntnap1,
Nog, Samd7, Klhl34, Il1r2, Slc25a10, Acot11, B3galt1, Fam187a, Zp2, Prdm8, PWWP4, Rap1gds1, Plekhf2, Arl6ip5, Reep4, Nanos3, Anxa9, Nkain1, Emilin3, Axin2, Slc16a2, Zbp1, Spib, Cd209a, ZNF397,
P4htm, Frmd7, Elmod1, Six4, Rab15, Rnf212, Foxp3, Golt1a, St8sia1, Scel, Mrgprx1, SGO2, Camsap2, Ucp2, Or2h1, Large1, Gdf6, Usp32, Creb3l2, Nudt22, Amdhd2, Hlx, Ap1ar, Fndc3b, Slc25a22,
Shprh, Ecscr, Muc6, Tacr1, Frat1, Bdkrb1, Fam167b, Rbm47, Gjc3, Ifna7, Siah2, Ptbp1, Pcif1, Wnt4, Tmem200a, Tex44, Tarbp2, Jsrp1, Cpz, Elmod2, Ndc1, CYP4F8, Igfbp3, Myef2, Pcbp1,
Dock6, DNAH7, C2cd5, G0s2, Tmem231, Sgcd, Cdh15, Rps6ka5, Gprin1, Glt8d2, Alg12, Htr7, Hras, Rbbp9, Npepl1, Pde4dip, Btbd8, Tesc, Ywhaz, Ch25h, Kank2, Rcan3, Clcn5, Camkmt, SPDYE21,
Klk15, MZT2B, LOC112694756, Gdf11, Ccdc9b, Or8b12, Deptor, FAM9B, Adnp, Foxp4, Misp3, Nobox, Mpg, Sos1, Myom2, Apoa5, Polg2, Trappc11, Pde8a, Mageb6-ps, Or2a14, Tada2b, Fbxw20, Rmi2, Pax7,
Chdh, Nr4a3, P2ry2, Bspry, Spon2, Gab2, Mrpl15, Tmem238l, Krt5, Nkpd1, Fam110a, Mterf1a, Thap7, Faxdc2, Clasp1, Tnnc2, Slc20a2, Pdzd2, Tex15, Tdrd5, Hspb2, Pla2g2a, Nipal4, Ap2s1, Bcr,
Slc1a7, Aoc1, Nsfl1c, Epcam, Apba1, Myorg, Ddost, Cd2ap, Prdm6, SLFN11, Tmem86a, Tnni1, Krtap3-3, Aadacl4, Arsj, Treml4, Pla2g2f, U2af1, Atp2c2, Dnaaf11, Scart1, Letmd1, Cyp17a1, Pgp, Trim26,
Ttyh3, ADH6, Nle1, Lrrc10b, Chrna6, Ltbp1, SLC25A52, Gimap5, Vwa2, Slc2a7, Tecpr2, Gna11, Arf1, Myl12b, Rrm2b, Fam151b, Rbm24, Riiad1, Tfap2e, Tm9sf1, Stx12
